Organism: Mus musculus
Source: miEAA, miRTarBase mature

microRNAs (2):
mmu-miR-9-5p mmu-miR-451a

microRNA set: Clstn1
